ELL2 (Homo sapiens): relations recorded in MSigDB transcription factor motif sets

ELL2 has its expression controlled by AR; ATF1; ATF2; ATF3; CREB1; E4F1; EBF2; FOXO4; GCM1; JUN; MSX1; SP1; TAL1; TCF3; TCF4; TFAP4.